Organism: Drosophila melanogaster
Source: FlyBase phenotype annotations (phenotypic class, or the anatomical structure affected)

Genes whose perturbation gives this phenotype (1):
- baz (bazooka): baz<815-8> (somatic clone) PMID:38885804

Further genes annotated to more specific terms (113):
ab, ac, ap, Arf6, arr, ash2, Axn, boca, borr, br, Bre1, Bx, capt, ci, cp, ct, cype, da, dally, Dcr-1, Delta, dgo, Dipr, Dll, dlp,
dpp, Dr, ds, dsh, dve, en, En(en)eg-1, Fkbp14, frc, fy, fz, fz2, Galphao, Gart, gbb, gig, Gp150, grh, Gug, hh, hry, hth, Irk2, jagn, jing,
jumu, ken, klu, kn, l(2)gl, lgs, lilli, lqf, meru, mir-9a, N, Nct, neur, Notum, nub, Orc4, Orct2, osa, pan, pcm, PDZ-GEF, peg, Pfas, ph-d, Pkn,
Poxn, ppan, ppo, Psn, ptc, Pten, pygo, r, saw, sax, sbb, sd, sens, sfl, sgg, sgl, sina, slmb, sona, sotv, spen, Ssdp, Sulf1, TBPH, Tsc1,
ttv, tup, tws, Ubx, ultA, vg, Vha100-4, Vha44, Vno, wg, wls, Wnk, Wnt6

Phenotype: section of wing margin
A subdivision of the wing margin along its length.
Identifier: FBbt:00085378
Parent terms: is a region of integument; part of wing margin
Child terms with annotated genes: tegula (3); axillary cord (2); anterior wing margin (99); posterior wing margin (22)
